Organism: Candida dubliniensis CD36
Source: Gene Ontology annotations
Aspect: cellular component
Evidence codes: IEA electronic annotation

Genes annotated directly: located in, IEA (15):
CD36_72670 CDC14 RRP6 CD36_50180 CD36_04230 VPS22 DNA2 CD36_70460 CLB4 PAPalpha CLB2 CD36_11570 CD36_06220 POL30 CD36_31260

Further genes annotated to more specific terms (7):
CD36_63730, CD36_86790, HDA1, HOS2, HRT1, HTA3, RPD31

GO term: nucleoplasm
That part of the nuclear content other than the chromosomes or the nucleolus.
Identifier: GO:0005654
Parent terms: is a cellular anatomical structure; part of nuclear lumen
Child terms with annotated genes: histone deacetylase complex (5); nuclear body (5); histone methyltransferase complex (1); nuclear DNA-directed RNA polymerase complex (1)
